cataract 6 multiple types
Homo sapiens, Rat Genome Database disease ontology annotations

A cataract that has material basis in heterozygous mutation in the EPHA2 gene on chromosome 1p36.

Identifier: DOID:0110229
Synonyms: age-cortical cataract 2; age-related cortical cataract 2; age-related cortical cataract 6; ARCC2; CTPP1; CTRCT6
Parent terms: is a autosomal dominant disease; is a cataract
Evidence codes: IAGP association of genotype and phenotype; ISS sequence or structural similarity

Genes annotated directly (1):
- EPHA2 (EPH receptor A2): IAGP from ClinVar; IAGP from OMIM; IAGP from ClinVar PMID:16199547; 8 more
